Organism: Homo sapiens
Source: miEAA, miRWalk Pathways mature

microRNAs (74):
- hsa-miR-652-3p
- hsa-miR-125b-2-3p
- hsa-miR-125b-5p
- hsa-miR-590-3p
- hsa-miR-148b-3p
- hsa-miR-331-3p
- hsa-miR-30a-5p
- hsa-miR-320a-3p
- hsa-miR-100-5p
- hsa-miR-103a-3p
- hsa-miR-1229-3p
- hsa-miR-7-5p
- hsa-miR-629-3p
- hsa-miR-26b-5p
- hsa-miR-320b
- hsa-miR-1226-3p
- hsa-miR-615-3p
- hsa-let-7a-5p
- hsa-let-7f-5p
- hsa-miR-151a-5p
- hsa-miR-505-5p
- hsa-miR-182-5p
- hsa-miR-221-3p
- hsa-miR-455-3p
- hsa-miR-19b-3p
- hsa-miR-215-5p
- hsa-miR-17-3p
- hsa-miR-1226-5p
- hsa-miR-1296-5p
- hsa-miR-3181
- hsa-miR-877-3p
- hsa-miR-17-5p
- hsa-miR-26a-5p
- hsa-miR-23b-3p
- hsa-miR-185-5p
- hsa-miR-769-3p
- hsa-miR-16-5p
- hsa-let-7b-5p
- hsa-miR-132-3p
- hsa-miR-147b-3p
- hsa-miR-10a-5p
- hsa-miR-1-3p
- hsa-miR-671-5p
- hsa-miR-92a-3p
- hsa-miR-15a-5p
- hsa-miR-484
- hsa-miR-192-5p
- hsa-miR-99a-5p
- hsa-miR-125a-5p
- hsa-miR-30e-5p
- hsa-miR-24-3p
- hsa-miR-145-5p
- hsa-miR-93-5p
- hsa-miR-744-5p
- hsa-miR-324-3p
- hsa-miR-940
- hsa-miR-339-3p
- hsa-miR-186-5p
- hsa-miR-27b-3p
- hsa-miR-1301-3p
- hsa-miR-423-5p
- hsa-miR-193b-3p
- hsa-miR-335-5p
- hsa-miR-92b-3p
- hsa-miR-324-5p
- hsa-miR-877-5p
- hsa-miR-629-5p
- hsa-miR-101-3p
- hsa-miR-149-5p
- hsa-let-7e-5p
- hsa-miR-128-3p
- hsa-miR-23a-3p
- hsa-miR-18a-3p
- hsa-miR-1260b

microRNA set: WP623 Oxidative phosphorylation
